# Lhx3 (LIM homeobox protein 3)

Organism: Mus musculus
Source: TransmiR v3, ChIP-seq

Level 1: binding at a predicted promoter (59):
- mmu-mir-6413
- mmu-mir-6402
- mmu-mir-216b
- mmu-mir-7681
- mmu-mir-7002
- mmu-mir-6383
- mmu-mir-770
- mmu-mir-335
- mmu-mir-873a
- mmu-mir-295
- mmu-mir-7227
- mmu-mir-100
- mmu-mir-6986
- mmu-mir-330
- mmu-mir-1895
- mmu-mir-9b-2
- mmu-mir-8120
- mmu-mir-690
- mmu-mir-466f-4
- mmu-mir-676
- mmu-mir-6928
- mmu-mir-292a
- mmu-mir-5621
- mmu-mir-7036b
- mmu-mir-294
- mmu-mir-466j
- mmu-mir-3095
- mmu-mir-101a
- mmu-mir-293
- mmu-mir-12201
- mmu-mir-290a
- mmu-mir-6363
- mmu-mir-1906-1
- mmu-mir-125b-1
- mmu-mir-5106
- mmu-mir-6358
- mmu-mir-7a-2
- mmu-mir-1897
- mmu-mir-3092
- mmu-let-7a-2
- mmu-mir-291b
- mmu-mir-688
- mmu-mir-8107
- mmu-mir-6348
- mmu-mir-5129
- mmu-mir-759
- mmu-mir-7650
- mmu-mir-1945
- mmu-mir-101c
- mmu-mir-6236
- mmu-mir-876
- mmu-mir-6923
- mmu-mir-692-2
- mmu-mir-7061
- mmu-mir-124b
- mmu-mir-7656
- mmu-mir-21c
- mmu-mir-291a
- mmu-mir-138-2

Level 2: binding at a promoter supported by high-throughput data (6):
mmu-mir-302c, mmu-mir-302d, mmu-mir-302a, mmu-mir-879, mmu-mir-367, mmu-mir-302b
